PD135169
Homo sapiens, Probes & Drugs

Targets (5):
- JAK3 (Janus kinase 3): covalent; biochemical pActivity 7.76
- BLK (BLK proto-oncogene, Src family tyrosine kinase): covalent; biochemical pActivity 5.68
- BMX (BMX non-receptor tyrosine kinase): covalent; biochemical pActivity 7.92
- BTK (Bruton tyrosine kinase): covalent; biochemical pActivity 7.76
- MTOR (mechanistic target of rapamycin kinase): biochemical pActivity 5.32
